Relations of Homo sapiens RPL24 in curated interaction databases, through Pathway Commons

RPL24 interacts with AAR2 (BioGRID) [PMID 28515276]; ACE2 (BioGRID) [PMID 36057605]; AGO1 (IntAct) [PMID 17932509]; AGO2 (IntAct) [PMID 17932509]; AGO4 (IntAct/BioGRID) [PMID 19167051]; AGR2 (BioGRID) [PMID 30575818]; ANLN (BioGRID) [PMID 31586073]; API5 (BioGRID) [PMID 27684187]; AR (BioGRID) [PMID 32814769]; ARAF (BioGRID) [PMID 29777862]; ARIH2 (BioGRID) [PMID 31253590]; ARL10 (BioGRID) [PMID 35844135]; ARL4D (BioGRID) [PMID 35844135]; ARPC1B (BioGRID) [PMID 36380368]; ATG13 (BioGRID) [PMID 35271311]; ATG4B (BioGRID) [PMID 35271311]; ATXN2 (IntAct) [PMID 26184334]; BAP1 (BioGRID) [PMID 34591877, 35446349]; BCR (IntAct) [PMID 31585087]; BIRC3 (BioGRID) [PMID 30948266]; BMI1 (IntAct) [PMID 34316702]; BRCA1 (BioGRID) [PMID 26831064]; BRD4 (BioGRID) [PMID 31239290]; BTF3 (BioGRID) [PMID 33644029]; BTRC (BioGRID) [PMID 36199071].
RPL24 interacts with CAND1 (IntAct/BioGRID) [PMID 21145461]; CAPRIN1 (BioGRID) [PMID 35271311]; CAPZB (BioGRID) [PMID 35271311]; CCNF (BioGRID) [PMID 33729478, 36114006]; CCNT1 (BioGRID) [PMID 27684187]; CCP110 (IntAct) [PMID 35709258]; CD81 (BioGRID) [PMID 23463506]; CDC5L (IntAct) [PMID 20467437]; CDH1 (BioGRID) [PMID 25468996]; CDK9 (BioGRID) [PMID 26209609]; CEP135 (IntAct) [PMID 35709258]; CEP192 (IntAct) [PMID 35709258]; CEP250 (BioGRID) [PMID 23443559]; CEP63 (IntAct) [PMID 35709258]; CEP76 (BioGRID) [PMID 23443559]; CFTR (IntAct/BioGRID) [PMID 26618866, 29924966, 36012204]; CHCHD2 (BioGRID) [PMID 22939629]; CHD3 (BioGRID) [PMID 28977666]; CHD4 (BioGRID) [PMID 28977666]; CHMP4B (BioGRID) [PMID 31586073]; CHMP4C (BioGRID) [PMID 31586073]; CIT (BioGRID) [PMID 31586073]; CNBP (IntAct) [PMID 17353931]; COPS5 (IntAct/BioGRID) [PMID 21145461]; COPS6 (IntAct/BioGRID) [PMID 21145461].
RPL24 interacts with CTBP1 (IntAct) [PMID 31041561]; CTCF (BioGRID) [PMID 35271311]; CUL1 (IntAct/BioGRID) [PMID 21145461]; CUL2 (IntAct/BioGRID) [PMID 21145461]; CUL3 (IntAct/BioGRID) [PMID 21145461, 35563538]; CUL4B (IntAct/BioGRID) [PMID 21145461]; CUL5 (IntAct/BioGRID) [PMID 21145461]; DDRGK1 (BioGRID) [PMID 32807901]; DDX5 (IntAct) [PMID 26184334]; DDX6 (IntAct/BioGRID) [PMID 26184334, 35271311]; DEFA5 (IntAct/BioGRID) [PMID 28514442, 33961781]; DIMT1 (BioGRID) [PMID 27684187]; DOT1L (BioGRID) [PMID 35850772]; DRG1 (BioGRID) [PMID 35271311]; ECT2 (BioGRID) [PMID 31586073]; EDC3 (IntAct) [PMID 26184334]; EDC4 (IntAct) [PMID 26184334]; EED (BioGRID) [PMID 24457600]; EEF1A1 (BioGRID) [PMID 22939629, 26344197]; EEF1E1 (BioGRID) [PMID 22863883]; EFTUD2 (BioGRID) [PMID 28515276]; EIF2S3 (BioGRID) [PMID 35271311]; EIF4A3 (IntAct/BioGRID) [PMID 23084401]; EIF4B (BioGRID) [PMID 29228324]; EIF4ENIF1 (IntAct/BioGRID) [PMID 26184334, 34133714].
RPL24 interacts with EMC4 (BioGRID) [PMID 35271311]; EMC8 (BioGRID) [PMID 35271311]; EMC9 (BioGRID) [PMID 35271311]; ENY2 (BioGRID) [PMID 35271311]; ERCC6L2 (IntAct/BioGRID) [PMID 30021884]; ESR1 (IntAct/BioGRID) [PMID 21182205]; EZH2 (BioGRID) [PMID 36517590]; FAF1 (BioGRID) [PMID 22863883]; FANCD2 (BioGRID) [PMID 31180492]; FARSB (BioGRID) [PMID 22863883]; FAU (IntAct) [PMID 25901680, 29143818]; FBP1 (BioGRID) [PMID 32041737]; FBXW7 (BioGRID) [PMID 33658012]; FN1 (IntAct/BioGRID) [PMID 19738201]; FOLR1 (BioGRID) [PMID 34185411]; FSCN1 (BioGRID) [PMID 31298480]; FUS (IntAct) [PMID 27460707]; FZR1 (BioGRID) [PMID 33306668]; G3BP2 (IntAct/BioGRID) [PMID 34901782, 35271311]; GABARAP (IntAct) [PMID 20562859]; GABARAPL1 (IntAct) [PMID 20562859]; GABARAPL2 (IntAct) [PMID 20562859]; GART (BioGRID) [PMID 22863883]; GATA4 (BioGRID) [PMID 35182466]; GRB2 (IntAct) [PMID 12577067].
RPL24 interacts with GRWD1 (BioGRID) [PMID 29991511]; GSPT1 (BioGRID) [PMID 35271311]; GTPBP6 (IntAct/BioGRID) [PMID 30021884]; H1-2 (IntAct/BioGRID) [PMID 30021884]; H3C1 (BioGRID) [PMID 26527279]; H3C10 (BioGRID) [PMID 26527279]; H3C11 (BioGRID) [PMID 26527279]; H3C12 (BioGRID) [PMID 26527279]; H3C2 (BioGRID) [PMID 26527279]; H3C3 (BioGRID) [PMID 26527279]; H3C4 (BioGRID) [PMID 26527279]; H3C6 (BioGRID) [PMID 26527279]; H3C7 (BioGRID) [PMID 26527279]; H3C8 (BioGRID) [PMID 26527279]; H4C1 (BioGRID) [PMID 22863883, 30804502]; H4C11 (BioGRID) [PMID 22863883, 30804502]; H4C12 (BioGRID) [PMID 22863883, 30804502]; H4C13 (BioGRID) [PMID 22863883, 30804502]; H4C14 (BioGRID) [PMID 22863883, 30804502]; H4C15 (BioGRID) [PMID 22863883, 30804502]; H4C16 (BioGRID) [PMID 22863883, 30804502]; H4C2 (BioGRID) [PMID 22863883, 30804502]; H4C3 (BioGRID) [PMID 22863883, 30804502]; H4C4 (BioGRID) [PMID 22863883, 30804502]; H4C5 (BioGRID) [PMID 22863883, 30804502].
RPL24 interacts with H4C6 (BioGRID) [PMID 22863883, 30804502]; H4C8 (BioGRID) [PMID 22863883, 30804502]; H4C9 (BioGRID) [PMID 22863883, 30804502]; HDAC6 (BioGRID) [PMID 35676659]; HECW2 (BioGRID) [PMID 24163370]; HEXIM1 (BioGRID) [PMID 29845934]; HIRIP3 (BioGRID) [PMID 22863883]; HLA-B (IntAct) [PMID 17353931]; HMGB1 (IntAct/BioGRID) [PMID 29721183]; HMGB2 (BioGRID) [PMID 35271311]; HNRNPH2 (IntAct) [PMID 26184334]; HNRNPU (IntAct/BioGRID) [PMID 26496610]; HSPA5 (BioGRID) [PMID 36042349]; IARS1 (BioGRID) [PMID 22863883]; ICAM1 (BioGRID) [PMID 23463506]; IGSF8 (BioGRID) [PMID 23463506]; IKZF1 (BioGRID) [PMID 35583604]; IKZF3 (BioGRID) [PMID 35583604]; ILF3 (BioGRID) [PMID 22939629, 35271311]; INO80B (BioGRID) [PMID 28561026]; INS (BioGRID) [PMID 32457219]; ISG15 (BioGRID) [PMID 16009940]; ITFG1 (BioGRID) [PMID 25437307]; JUN (IntAct) [PMID 25609649]; KCTD12 (BioGRID) [PMID 33961781].
RPL24 interacts with KDR (IntAct) [PMID 31585087]; KIF14 (BioGRID) [PMID 31586073]; KIF20A (BioGRID) [PMID 31586073]; KIF23 (BioGRID) [PMID 31586073]; KLF4 (IntAct/BioGRID) [PMID 35140242]; L1TD1 (IntAct) [PMID 25702638]; LARP7 (BioGRID) [PMID 29845934]; LIN28A (IntAct) [PMID 34816099]; LRRC59 (BioGRID) [PMID 34079125]; LRRK2 (IntAct) [PMID 24725412, 31046837]; LSM12 (IntAct) [PMID 26184334]; LSM14A (IntAct) [PMID 26184334]; LSM2 (IntAct) [PMID 26184334]; LSM8 (BIND/IntAct/BioGRID) [PMID 15231747]; LUZP4 (BioGRID) [PMID 25662211]; LYAR (IntAct) [PMID 17353931]; MAGEB2 (IntAct) [PMID 17353931]; MAGOH (IntAct/BioGRID) [PMID 23084401]; MAP1B (IntAct) [PMID 26184334]; MAP2K3 (BioGRID) [PMID 27684187]; MAP3K1 (IntAct) [PMID 14743216]; MAP3K14 (IntAct/BioGRID) [PMID 14743216, 31980649]; MAPT (IntAct) [PMID 26269332, 35063084]; MATN2 (BioGRID) [PMID 27684187]; MCC (IntAct) [PMID 17353931].
RPL24 interacts with MCM2 (BioGRID) [PMID 25963833]; MCRIP1 (IntAct) [PMID 26184334]; MCRIP2 (IntAct) [PMID 26184334]; MEN1 (BioGRID) [PMID 35850772]; MEPCE (BioGRID) [PMID 29845934]; METAP2 (BioGRID) [PMID 35271311]; METTL14 (IntAct/BioGRID) [PMID 29507755]; METTL3 (IntAct/BioGRID) [PMID 29507755]; MEX3C (IntAct) [PMID 22863774]; MICALL2 (BioGRID) [PMID 36307841]; MPHOSPH8 (IntAct/BioGRID) [PMID 26496610]; MST1R (IntAct/BioGRID) [PMID 35384245]; MYC (BioGRID) [PMID 29467282, 35013218, 36424410]; MYCN (BioGRID) [PMID 35013218]; NAA40 (BioGRID) [PMID 33916271]; NAP1L1 (IntAct/BioGRID) [PMID 26186194, 28514442, 33961781]; NARS1 (BioGRID) [PMID 22863883]; NBEAL2 (IntAct) [PMID 29187380]; NCAPD3 (IntAct) [PMID 29028794]; NCAPH (BioGRID) [PMID 35271311]; NCBP2 (IntAct) [PMID 32960270]; NCL (BioGRID) [PMID 22939629, 27049334]; NDN (BioGRID) [PMID 32529326]; NDRG1 (IntAct/BioGRID) [PMID 17220478]; NEDD8 (IntAct) [PMID 18274552].
RPL24 interacts with NEK4 (IntAct/BioGRID) [PMID 25798074]; NFX1 (BioGRID) [PMID 31059266]; NLRP7 (BioGRID) [PMID 33838681]; NOM1 (IntAct) [PMID 21576267]; NOP56 (IntAct/BioGRID) [PMID 26496610]; NOTCH2 (BioGRID) [PMID 33961781]; NPM1 (IntAct/BioGRID) [PMID 22939629, 26496610]; NR2C2 (BioGRID) [PMID 30463901]; NSD2 (BioGRID) [PMID 31248990]; NUDCD2 (BioGRID) [PMID 32665550]; NUFIP2 (IntAct) [PMID 26184334]; ODF2 (IntAct) [PMID 35709258]; OGT (BioGRID) [PMID 32994395]; OXR1 (BioGRID) [PMID 22863883]; PA2G4 (IntAct) [PMID 15064750, 33479117]; PABPC1 (IntAct) [PMID 26184334]; PABPC3 (IntAct) [PMID 26184334]; PAGE4 (BioGRID) [PMID 32698014]; PAK2 (IntAct) [PMID 17353931]; PAK4 (IntAct) [PMID 29100370]; PAN2 (BioGRID) [PMID 23398456]; PCBP1 (BioGRID) [PMID 27684187]; PCNA (IntAct) [PMID 26030842]; PDE4B (BioGRID) [PMID 34039624]; PDZD8 (BioGRID) [PMID 35271311].
RPL24 interacts with PHB1 (BioGRID) [PMID 27025967]; PHLPP1 (BioGRID) [PMID 33397691]; PIH1D1 (BioGRID) [PMID 28515276]; PINK1 (BioGRID) [PMID 31300519]; PINX1 (IntAct) [PMID 17353931]; PLEKHA4 (BioGRID) [PMID 31091453]; PLOD2 (BioGRID) [PMID 22863883]; POC5 (IntAct) [PMID 35709258]; POU5F1 (BioGRID) [PMID 21151833]; PPP1CC (BioGRID) [PMID 30344098]; PPP2R2B (IntAct) [PMID 19156129]; PRC1 (BioGRID) [PMID 31586073]; PRKAB2 (IntAct) [PMID 24625528]; PRKN (BioGRID) [PMID 32929329, 35256949, 35509820]; PRKRA (BioGRID) [PMID 33961781]; PRMT1 (BioGRID) [PMID 34619150]; PRPF8 (BioGRID) [PMID 28515276]; PSAP (IntAct) [PMID 26370502]; PSMB1 (BioGRID) [PMID 22939629]; PSMD9 (BioGRID) [PMID 34077860]; PTPRC (IntAct) [PMID 31585087]; PURB (BioGRID) [PMID 22863883]; RACK1 (IntAct/BioGRID) [PMID 25901680, 29143818, 35271311]; RANBP3 (BioGRID) [PMID 22863883]; RARA (BioGRID) [PMID 22939629, 26496610].
RPL24 interacts with RB1CC1 (BioGRID) [PMID 34226595]; RBM39 (BioGRID) [PMID 28302793, 35271311]; RBM42 (BioGRID) [PMID 35271311]; RBM8A (BioGRID) [PMID 35271311]; RBX1 (BioGRID) [PMID 30349055]; RC3H1 (BioGRID) [PMID 26170170, 30209976]; RC3H2 (BioGRID) [PMID 30209976]; RCHY1 (BioGRID) [PMID 34091597]; RECQL4 (BioGRID) [PMID 29229926, 34921745]; REST (BioGRID) [PMID 27976729]; RHBDD1 (BioGRID) [PMID 31177093]; RHBDF2 (BioGRID) [PMID 31177093]; RIN3 (BioGRID) [PMID 32552912]; RIOK1 (BioGRID) [PMID 21081503]; RNF113A (BioGRID) [PMID 35819319]; RNF2 (BioGRID) [PMID 24457600]; RO60 (BioGRID) [PMID 22863883]; RPL10 (IntAct/BioGRID) [PMID 26344197, 26496610]; RPL10A (IntAct/BioGRID) [PMID 22939629, 25901680, 26344197, 29143818, 35831314]; RPL10L (IntAct/BioGRID) [PMID 22939629, 25901680, 26344197, 29143818, 33479117]; RPL11 (IntAct/BioGRID) [PMID 22939629, 25901680, 26344197, 29143818, 33479117, 35271311 and 1 more]; RPL12 (BioGRID) [PMID 22939629, 26344197, 35831314]; RPL13 (IntAct/BioGRID) [PMID 22863883, 22939629, 25901680, 26344197, 29143818, 33479117 and 1 more]; RPL13A (IntAct/BioGRID) [PMID 25901680, 26184334, 26344197, 29143818, 33479117]; RPL14 (IntAct/BioGRID) [PMID 22939629, 25901680, 26184334, 26344197, 29143818, 33479117].
RPL24 interacts with RPL15 (IntAct/BioGRID) [PMID 22863883, 22939629, 25901680, 26344197, 29143818, 33479117]; RPL17 (IntAct/BioGRID) [PMID 22939629, 25901680, 26344197, 29143818, 33479117, 35831314]; RPL18 (IntAct/BioGRID) [PMID 22863883, 22939629, 25901680, 26344197, 29143818, 33479117]; RPL18A (IntAct/BioGRID) [PMID 22939629, 25901680, 26344197, 29143818, 33479117]; RPL19 (IntAct/BioGRID) [PMID 22939629, 25901680, 26344197, 29143818, 33479117, 35271311]; RPL21 (IntAct/BioGRID) [PMID 22939629, 25901680, 26344197, 29143818, 33479117]; RPL22 (IntAct/BioGRID) [PMID 22939629, 25901680, 26344197, 29143818, 33479117, 35831314]; RPL23 (IntAct/BioGRID) [PMID 22939629, 25901680, 26344197, 29143818, 35831314]; RPL23A (IntAct/BioGRID) [PMID 22863883, 22939629, 25901680, 26344197, 29143818, 33479117 and 1 more]; RPL26 (IntAct/BioGRID) [PMID 25901680, 26344197, 29143818, 33479117]; RPL27 (IntAct/BioGRID) [PMID 25901680, 26344197, 29143818, 30021884, 33479117, 35831314]; RPL27A (IntAct/BioGRID) [PMID 22939629, 25901680, 26344197, 29143818, 33479117]; RPL28 (IntAct) [PMID 25901680, 29143818, 33479117]; RPL29 (IntAct/BioGRID) [PMID 25901680, 29143818, 33479117, 35831314]; RPL3 (IntAct/BioGRID) [PMID 25901680, 26344197, 29143818, 33479117]; RPL30 (IntAct/BioGRID) [PMID 25901680, 26344197, 29143818, 33479117, 35831314]; RPL31 (IntAct/BioGRID) [PMID 22939629, 25901680, 26344197, 29143818, 35831314]; RPL32 (IntAct/BioGRID) [PMID 25901680, 26344197, 29143818, 33479117]; RPL34 (IntAct/BioGRID) [PMID 25901680, 26344197, 29143818, 33479117]; RPL35 (IntAct/BioGRID) [PMID 25901680, 26344197, 29143818, 33479117]; RPL35A (IntAct/BioGRID) [PMID 25901680, 26344197, 29143818, 33479117]; RPL36 (IntAct/BioGRID) [PMID 25901680, 26344197, 29143818, 33479117, 33961781]; RPL36A (IntAct) [PMID 25901680, 29143818, 33479117]; RPL37 (IntAct/BioGRID) [PMID 25901680, 29143818, 33479117, 35831314]; RPL37A (IntAct/BioGRID) [PMID 22939629, 25901680, 26344197, 29143818, 33479117].
RPL24 interacts with RPL38 (IntAct/BioGRID) [PMID 25901680, 26344197, 29143818, 33479117, 35831314]; RPL39 (IntAct) [PMID 25901680, 29143818, 33479117]; RPL3L (BioGRID) [PMID 26344197]; RPL4 (IntAct/BioGRID) [PMID 22939629, 25901680, 26344197, 29143818, 33479117, 35271311 and 1 more]; RPL41 (IntAct) [PMID 25901680, 29143818]; RPL5 (IntAct/BioGRID) [PMID 22939629, 25901680, 26344197, 29143818, 33479117, 35271311 and 1 more]; RPL6 (IntAct/BioGRID) [PMID 22939629, 25901680, 26344197, 29143818, 33479117, 35831314]; RPL7 (IntAct/BioGRID) [PMID 22939629, 25901680, 26184334, 26344197, 29143818, 33479117]; RPL7A (IntAct/BioGRID) [PMID 22939629, 25901680, 26344197, 29143818, 33479117, 35831314]; RPL8 (IntAct/BioGRID) [PMID 25901680, 26344197, 29143818, 33479117]; RPL9 (IntAct/BioGRID) [PMID 22939629, 25901680, 26344197, 29143818, 33479117, 35831314]; RPL9P7 (IntAct/BioGRID) [PMID 22939629, 25901680, 26344197, 29143818, 33479117, 35831314]; RPL9P8 (IntAct/BioGRID) [PMID 22939629, 25901680, 26344197, 29143818, 33479117, 35831314]; RPLP0 (BioGRID) [PMID 22863883, 26344197, 33961781, 35831314]; RPLP0P6 (BioGRID) [PMID 22939629]; RPLP1 (BioGRID) [PMID 26344197]; RPLP2 (BioGRID) [PMID 26344197]; RPS10 (IntAct/BioGRID) [PMID 25901680, 26344197, 29143818]; RPS10P5 (BioGRID) [PMID 22939629]; RPS11 (IntAct/BioGRID) [PMID 22939629, 25901680, 26344197, 29143818]; RPS12 (IntAct/BioGRID) [PMID 22939629, 26344197, 29143818]; RPS13 (IntAct/BioGRID) [PMID 22939629, 25901680, 26184334, 26344197, 29143818]; RPS14 (IntAct/BioGRID) [PMID 25901680, 26344197, 29143818]; RPS15 (IntAct/BioGRID) [PMID 25901680, 26344197, 29143818]; RPS15A (IntAct/BioGRID) [PMID 22939629, 25901680, 26344197, 29143818].
RPL24 interacts with RPS16 (IntAct/BioGRID) [PMID 22939629, 25901680, 26344197, 29143818, 35271311]; RPS17 (IntAct/BioGRID) [PMID 22939629, 25901680, 29143818]; RPS18 (IntAct/BioGRID) [PMID 25901680, 26344197, 29143818]; RPS19 (IntAct/BioGRID) [PMID 22939629, 25901680, 26344197, 29143818]; RPS2 (IntAct/BioGRID) [PMID 22939629, 25901680, 26344197, 29143818]; RPS20 (IntAct/BioGRID) [PMID 22939629, 25901680, 26344197, 29143818]; RPS21 (IntAct/BioGRID) [PMID 22939629, 25901680, 29143818]; RPS23 (IntAct/BioGRID) [PMID 22939629, 25901680, 26344197, 29143818]; RPS24 (IntAct/BioGRID) [PMID 22939629, 25901680, 29143818, 34079125]; RPS25 (IntAct/BioGRID) [PMID 22939629, 25901680, 26344197, 29143818]; RPS26 (IntAct/BioGRID) [PMID 22939629, 25901680, 26344197, 29143818]; RPS27 (IntAct/BioGRID) [PMID 25901680, 26344197, 29143818]; RPS27A (IntAct/BioGRID) [PMID 22939629, 25901680, 26344197, 29143818]; RPS27L (BioGRID) [PMID 22863883, 22939629]; RPS28 (IntAct/BioGRID) [PMID 22939629, 25901680, 29143818]; RPS29 (IntAct) [PMID 25901680, 29143818]; RPS3 (IntAct/BioGRID) [PMID 22939629, 25901680, 26184334, 26344197, 29143818]; RPS3A (IntAct/BioGRID) [PMID 22939629, 25901680, 26344197, 29143818]; RPS4X (IntAct/BioGRID) [PMID 22939629, 25901680, 26184334, 26344197, 29143818]; RPS5 (IntAct/BioGRID) [PMID 22939629, 25901680, 26344197, 29143818]; RPS6 (IntAct/BioGRID) [PMID 22939629, 25901680, 26344197, 29143818]; RPS6KB2 (BioGRID) [PMID 25324306, 30320934]; RPS7 (IntAct/BioGRID) [PMID 25901680, 26344197, 29143818]; RPS8 (IntAct/BioGRID) [PMID 22939629, 25901680, 26184334, 26344197, 29143818]; RPS9 (IntAct/BioGRID) [PMID 25901680, 26344197, 29143818].
RPL24 interacts with RPSA (IntAct/BioGRID) [PMID 22939629, 25901680, 26344197, 29143818]; RRP1B (IntAct) [PMID 20926688]; RRP7A (BioGRID) [PMID 26344197]; RUFY1 (BioGRID) [PMID 36282215]; SAMHD1 (BioGRID) [PMID 22863883]; SAR1B (BioGRID) [PMID 35844135]; SEC61B (BioGRID) [PMID 35271311]; SF1 (BioGRID) [PMID 22863883]; SFN (BioGRID) [PMID 17361185]; SMURF1 (BioGRID) [PMID 23184937]; SNAI1 (BioGRID) [PMID 29331416]; SNRNP70 (BioGRID) [PMID 29802200]; SOX2 (BioGRID) [PMID 21280222]; SPRTN (BioGRID) [PMID 33567341]; SRP19 (BioGRID) [PMID 35271311]; SRP68 (BioGRID) [PMID 35271311]; SRP72 (BioGRID) [PMID 35271311]; SRP9 (BioGRID) [PMID 35271311]; SRRM2 (IntAct) [PMID 26184334]; SRSF6 (BioGRID) [PMID 22863883]; STAM2 (IntAct) [PMID 31585087]; STAT1 (IntAct) [PMID 31585087]; STAU1 (BioGRID) [PMID 23125841, 30948266]; STIP1 (BioGRID) [PMID 33239621]; STRAP (BioGRID) [PMID 22939629].
RPL24 interacts with SYNCRIP (IntAct/BioGRID) [PMID 22863883, 30021884]; TAF1 (BIND) [PMID 12808131]; TCF3 (BioGRID) [PMID 22354994]; TFCP2 (BioGRID) [PMID 31501420]; TGFB1 (BioGRID) [PMID 27684187]; TIMM13 (BioGRID) [PMID 22939629]; TIPARP (BioGRID) [PMID 35439318]; TMPO (BioGRID) [PMID 28902428]; TOP2A (BioGRID) [PMID 35271311]; TP53 (BioGRID) [PMID 23443559]; TP63 (IntAct/BioGRID) [PMID 20085233]; TRAF3IP1 (IntAct/BioGRID) [PMID 20391533]; TRAF6 (IntAct) [PMID 17353931]; TRIM23 (BioGRID) [PMID 35844135]; TRIM28 (BioGRID) [PMID 29955894]; TRIM31 (BioGRID) [PMID 34650049]; TRIM37 (BioGRID) [PMID 33194618]; TRIM54 (IntAct) [PMID 31391242]; TRIM63 (IntAct) [PMID 31391242]; TRIM67 (BioGRID) [PMID 36215168]; TUBG1 (BioGRID) [PMID 23443559]; TUBGCP3 (BioGRID) [PMID 23443559]; UBA52 (IntAct/BioGRID) [PMID 25901680, 26344197, 29143818, 33479117]; UBB (BioGRID) [PMID 26344197]; UBC (BioGRID) [PMID 26344197, 33141564].
RPL24 interacts with UBE2M (BioGRID) [PMID 28581483]; UBE2O (BioGRID) [PMID 34921745, 36273042]; UBL4A (BioGRID) [PMID 23246001]; UCHL5 (BioGRID) [PMID 35831314]; UFL1 (BioGRID) [PMID 32807901]; USP14 (BioGRID) [PMID 30425250]; VCAM1 (IntAct/BioGRID) [PMID 19738201, 22623428]; VCP (BioGRID) [PMID 23443559, 35562734]; VIRMA (BioGRID) [PMID 29507755]; VPS35 (BioGRID) [PMID 22863883]; VRK1 (BioGRID) [PMID 28927264]; WDR5 (BioGRID) [PMID 33022573]; WWP1 (BioGRID) [PMID 35264565]; WWP2 (BioGRID) [PMID 31048545]; XPO1 (BioGRID) [PMID 26673895]; XRCC5 (BioGRID) [PMID 22863883]; YAP1 (BioGRID) [PMID 25796446, 31501420]; YWHAZ (BioGRID) [PMID 29530978]; ZBTB1 (BioGRID) [PMID 24657165]; ZC3H18 (IntAct/BioGRID) [PMID 29298432]; ZNF346 (BioGRID) [PMID 33961781]; ZRANB1 (BioGRID) [PMID 35944360].
RPL24 is in a complex with ACTA2 (CORUM) [PMID 12777385]; ACTG2 (CORUM) [PMID 12777385]; BRIX1 (CORUM) [PMID 12777385]; DDX21 (CORUM) [PMID 12777385]; DHX9 (CORUM) [PMID 12777385]; EBNA1BP2 (CORUM) [PMID 12777385]; EEF1A1 (CORUM) [PMID 12777385]; EEF2 (CORUM) [PMID 12777385]; FAU (CORUM) [PMID 14681386]; FBL (CORUM) [PMID 12777385]; GNL3 (CORUM) [PMID 12777385]; H1-10 (CORUM) [PMID 12777385]; H1-3 (CORUM) [PMID 12777385]; H2BC14 (CORUM) [PMID 12777385]; HNRNPA1 (CORUM) [PMID 12777385]; HNRNPM (CORUM) [PMID 12777385]; HNRNPU (CORUM) [PMID 12777385]; IGF2BP1 (CORUM) [PMID 12777385]; ILF2 (CORUM) [PMID 12777385]; ILF3 (CORUM) [PMID 12777385]; LUC7L2 (CORUM) [PMID 12777385]; LYAR (CORUM) [PMID 12777385]; MYBBP1A (CORUM) [PMID 12777385]; NAP1L1 (CORUM) [PMID 12777385]; NCL (CORUM) [PMID 12777385].
RPL24 is in a complex with NOLC1 (CORUM) [PMID 12777385]; NOP56 (CORUM) [PMID 12777385]; NOP58 (CORUM) [PMID 12777385]; NPM1 (CORUM) [PMID 12777385]; PWP1 (CORUM) [PMID 12777385]; RBM28 (CORUM) [PMID 12777385]; RNA28S5 (IntAct) [PMID 14681455, 25901680, 26684695, 30075139, 34081545, 36517592]; RNA5-8S5 (IntAct) [PMID 14681455, 25901680, 26684695, 30075139, 34081545, 36517592]; RNA5S17 (IntAct) [PMID 14681455, 25901680, 26684695, 30075139, 34081545, 36517592]; RPL10 (IntAct/CORUM) [PMID 12777385, 14681386, 14681455, 25901680, 26684695, 30075139 and 2 more]; RPL10A (IntAct/CORUM) [PMID 12777385, 14681386, 14681455, 25901680, 26684695, 30075139 and 2 more]; RPL10L (IntAct) [PMID 14681455, 25901680, 30075139]; RPL11 (IntAct/CORUM) [PMID 12777385, 14681386, 14681455, 25901680, 26684695, 30075139 and 2 more]; RPL12 (IntAct/CORUM) [PMID 12777385, 14681386, 14681455, 25901680, 26684695, 30075139 and 2 more]; RPL13 (IntAct/CORUM) [PMID 12777385, 14681386, 14681455, 25901680, 26684695, 30075139 and 2 more]; RPL13A (IntAct/CORUM) [PMID 12777385, 14681386, 14681455, 25901680, 26684695, 30075139 and 2 more]; RPL14 (IntAct/CORUM) [PMID 12777385, 14681386, 14681455, 25901680, 26684695, 30075139 and 2 more]; RPL15 (IntAct/CORUM) [PMID 12777385, 14681386, 14681455, 25901680, 26684695, 30075139 and 2 more]; RPL17 (IntAct/CORUM) [PMID 12777385, 14681386, 14681455, 25901680, 26684695, 30075139 and 2 more]; RPL18 (IntAct/CORUM) [PMID 12777385, 14681386, 14681455, 25901680, 26684695, 30075139 and 2 more]; RPL18A (IntAct/CORUM) [PMID 12777385, 14681386, 14681455, 25901680, 26684695, 30075139 and 2 more]; RPL19 (IntAct/CORUM) [PMID 12777385, 14681386, 14681455, 25901680, 26684695, 30075139 and 2 more]; RPL21 (IntAct/CORUM) [PMID 12777385, 14681386, 14681455, 25901680, 26684695, 30075139 and 2 more]; RPL22 (CORUM) [PMID 12777385, 14681386]; RPL23 (IntAct/CORUM) [PMID 12777385, 14681386, 14681455, 25901680, 26684695, 30075139 and 2 more].
RPL24 is in a complex with RPL23A (IntAct/CORUM) [PMID 12777385, 14681386, 14681455, 25901680, 26684695, 30075139 and 2 more]; RPL26 (CORUM) [PMID 12777385, 14681386]; RPL27 (IntAct/CORUM) [PMID 12777385, 14681386, 14681455, 25901680, 26684695, 30075139 and 2 more]; RPL27A (IntAct/CORUM) [PMID 12777385, 14681386, 14681455, 25901680, 26684695, 30075139 and 2 more]; RPL28 (IntAct/CORUM) [PMID 12777385, 14681386, 14681455, 25901680, 26684695, 30075139 and 2 more]; RPL29 (IntAct/CORUM) [PMID 12777385, 14681386, 14681455, 25901680, 26684695, 30075139 and 2 more]; RPL3 (IntAct/CORUM) [PMID 12777385, 14681386, 14681455, 25901680, 30075139]; RPL30 (IntAct/CORUM) [PMID 12777385, 14681386, 14681455, 25901680, 26684695, 30075139 and 2 more]; RPL31 (IntAct/CORUM) [PMID 12777385, 14681386, 14681455, 25901680, 26684695, 30075139 and 2 more]; RPL32 (IntAct/CORUM) [PMID 12777385, 14681386, 14681455, 25901680, 26684695, 30075139 and 2 more]; RPL34 (IntAct/CORUM) [PMID 14681386, 14681455, 25901680, 26684695, 30075139, 34081545 and 1 more]; RPL35 (IntAct/CORUM) [PMID 12777385, 14681386, 14681455, 25901680, 26684695, 30075139 and 2 more]; RPL35A (IntAct/CORUM) [PMID 12777385, 14681386, 14681455, 25901680, 26684695, 30075139 and 2 more]; RPL36 (IntAct/CORUM) [PMID 12777385, 14681386, 14681455, 25901680, 26684695, 30075139 and 2 more]; RPL36A (IntAct/CORUM) [PMID 12777385, 14681386, 14681455, 25901680, 26684695, 30075139 and 2 more]; RPL37 (IntAct/CORUM) [PMID 14681386, 14681455, 25901680, 26684695, 30075139, 34081545 and 1 more]; RPL37A (IntAct/CORUM) [PMID 12777385, 14681386, 14681455, 25901680, 26684695, 30075139 and 2 more]; RPL38 (IntAct/CORUM) [PMID 14681386, 14681455, 25901680, 26684695, 30075139, 34081545 and 1 more]; RPL39 (IntAct/CORUM) [PMID 12777385, 14681386, 14681455, 25901680, 26684695, 30075139 and 2 more]; RPL39L (IntAct) [PMID 14681455, 25901680, 30075139]; RPL3L (IntAct) [PMID 14681455, 25901680, 26684695, 30075139, 34081545, 36517592]; RPL4 (IntAct/CORUM) [PMID 12777385, 14681386, 14681455, 25901680, 26684695, 30075139 and 2 more]; RPL41 (IntAct/CORUM) [PMID 14681386, 14681455, 25901680, 26684695, 30075139, 34081545 and 1 more]; RPL5 (IntAct/CORUM) [PMID 12777385, 14681386, 14681455, 25901680, 26684695, 30075139 and 2 more]; RPL6 (IntAct/CORUM) [PMID 12777385, 14681386, 14681455, 25901680, 26684695, 30075139 and 2 more].
RPL24 is in a complex with RPL7 (IntAct/CORUM) [PMID 12777385, 14681386, 14681455, 25901680, 26684695, 30075139 and 2 more]; RPL7A (IntAct/CORUM) [PMID 12777385, 14681386, 14681455, 25901680, 26684695, 30075139 and 2 more]; RPL8 (IntAct/CORUM) [PMID 12777385, 14681386, 14681455, 25901680, 26684695, 30075139 and 2 more]; RPL9 (IntAct/CORUM) [PMID 12777385, 14681386, 14681455, 25901680, 26684695, 30075139 and 2 more]; RPL9P7 (IntAct/CORUM) [PMID 12777385, 14681386, 14681455, 25901680, 26684695, 30075139 and 2 more]; RPL9P8 (IntAct/CORUM) [PMID 12777385, 14681386, 14681455, 25901680, 26684695, 30075139 and 2 more]; RPLP0 (IntAct/CORUM) [PMID 12777385, 14681386, 14681455, 25901680, 26684695, 30075139 and 2 more]; RPLP1 (IntAct/CORUM) [PMID 12777385, 14681386, 14681455, 25901680, 26684695, 30075139 and 2 more]; RPLP2 (IntAct/CORUM) [PMID 12777385, 14681386, 14681455, 25901680, 26684695, 30075139 and 2 more]; RPS10 (CORUM) [PMID 14681386]; RPS11 (CORUM) [PMID 12777385, 14681386]; RPS12 (CORUM) [PMID 12777385, 14681386]; RPS13 (CORUM) [PMID 12777385, 14681386]; RPS14 (CORUM) [PMID 12777385, 14681386]; RPS15 (CORUM) [PMID 12777385, 14681386]; RPS15A (CORUM) [PMID 12777385, 14681386]; RPS16 (CORUM) [PMID 12777385, 14681386]; RPS17 (CORUM) [PMID 12777385, 14681386]; RPS18 (CORUM) [PMID 12777385, 14681386]; RPS19 (CORUM) [PMID 14681386]; RPS2 (CORUM) [PMID 12777385, 14681386]; RPS20 (CORUM) [PMID 14681386]; RPS21 (CORUM) [PMID 14681386]; RPS23 (CORUM) [PMID 12777385, 14681386]; RPS24 (CORUM) [PMID 12777385, 14681386].
RPL24 is in a complex with RPS25 (CORUM) [PMID 14681386]; RPS26 (CORUM) [PMID 14681386]; RPS27 (CORUM) [PMID 14681386]; RPS27A (CORUM) [PMID 14681386]; RPS28 (CORUM) [PMID 14681386]; RPS29 (CORUM) [PMID 12777385, 14681386]; RPS3 (CORUM) [PMID 14681386]; RPS3A (CORUM) [PMID 12777385, 14681386]; RPS4X (CORUM) [PMID 14681386]; RPS4Y1 (CORUM) [PMID 14681386]; RPS5 (CORUM) [PMID 14681386]; RPS6 (CORUM) [PMID 12777385, 14681386]; RPS7 (CORUM) [PMID 12777385, 14681386]; RPS8 (CORUM) [PMID 12777385, 14681386]; RPS9 (CORUM) [PMID 12777385, 14681386]; RPSA (CORUM) [PMID 14681386]; RSL1D1 (CORUM) [PMID 12777385]; SCYL2 (CORUM) [PMID 12777385]; SLC25A5 (CORUM) [PMID 12777385]; SNU13 (CORUM) [PMID 12777385]; SRP14 (CORUM) [PMID 12777385]; SRPK1 (CORUM) [PMID 12777385]; TCOF1 (CORUM) [PMID 12777385]; TOP1 (CORUM) [PMID 12777385]; TUBA1A (CORUM) [PMID 12777385].
RPL24 is in a complex with TUBB1 (CORUM) [PMID 12777385]; TUFM (CORUM) [PMID 12777385]; U2AF1 (CORUM) [PMID 12777385]; U2AF2 (CORUM) [PMID 12777385]; UBA52 (IntAct/CORUM) [PMID 14681386, 14681455, 25901680, 26684695, 30075139, 34081545 and 1 more]; YBX1 (CORUM) [PMID 12777385].